GOBP_RESPONSE_TO_PEPTIDE_HORMONE
Mus musculus, MSigDB 2026.2.Mm, GO biological process

response to peptide hormone

Exact source: GO:0043434

Members (546):
Pomc Rhoq Atp6v0e Nr4a2 Galp Nucks1 Serpinb9d Hdac9 Kcnq1 Kdm6a Atp6v0c Atp6v1a Apol6 Jak3 Slc27a4 Gcg Agt Zfp36l1 Edn1 Xbp1 Eif2b3 Fyn Pik3ca Ucp3 Col3a1
Vgf Sts Adcy6 Mir143 C1qtnf12 Lpin1 Serpina1c Ins1 Bmp7 Ahdc1 Serpina3k Stat1 Klf11 Blvra Sgcb Pip4k2a Oprk1 Enpp1 Slc30a10 Pck2 Grb2 Atp6v1f Agtr1b Foxe1 Atp2a2
Mup3 Prkaa1 Insig2 Errfi1 Cpeb2 Gatm Nck1 Stc2 Plcb1 Pklr Jak1 Src Csk Rbm4 Cybb Serpina1d Cbs Ache Mgarp Pcsk9 Rock2 Egr1 Serpina3m Pxn Josd2
Slco1b2 Cela2a Prkcb Phip Car3 Zdhhc7 Trim24 Alas1 Stxbp3 Rnf7 Rab13 Serpina3n C2cd5 Ddr2 Nucb2 Ucp2 Fut7 Nefl Cps1 Rbx1 Klf4 Kl Nfkb1 Trim72 Usf1
Klf5 Sco1 G6pc1 Atp2b1 Mzb1 Crhbp Pparg Hras Pdk2 Sik2 Klf2 Nudc Car2 Socs7 Cyba Map2k1 Rbfox2 Serpina1a Atp6v0d1 Cat Mstn Prkd1 Cyp11a1 Ang2 Jun
Irf1 Nr1h4 Serpina7 Blvrb Pten Tsc2 Agrp Ggh Rock1 Inpp5k Mrgprh Slc2a4 Serpina12 Stat3 Ptpra Uchl3 Mbd5 Slc39a14 Por Serpina1b Mas1 Serpina3c Ctsd Crhr2 Ywhag
Timp1 Rangap1 Adcy8 Parp1 Ahcyl1 Pak1 Nfe2l2 Stxbp4 Igf2 Ogt Pnpt1 Slc27a1 Ccl2 Nkx6-1 Erfe Agtrap Cacybp Trib3 Cyp51 Scly Trarg1 Pld1 Rb1 Opa1 Apc
Eif2b5 Mup2 Fbn1 Slc2a8 Igf1r Sorbs1 Foxo1 Slc9a1 Mfn2 Adipoq Ctnnb1 Akt2 Ghrhr Wnt1 Pik3r1 Reg3a Khk Top1 Jak2 Fam114a1 Epm2aip1 Lpl Tshr Otop1 Nr4a1
Rbp4 Uprt Pkm Ass1 Cry2 Lpin3 Lta4h Retn Mapkap1 Dag1 Rac1 Ace Serpina1e Reg2 Atp6v0b Cyfip1 Mup11 Ghr Srsf5 Inhbb Creb1 Adora2b Iqgap1 Cp Slc2a1
Star Serpina3f Inhba Ptpre Klf15 Scap Dennd4c Il18 Irs2 Leprot Cav1 Agtr2 Egr2 Fabp3 Ptpn2 Cyp27b1 Myo5a Mup5 Mup4 Cav2 Atp6v1d Fbxw8 Echdc3 Il10 Ahsg
Slc26a6 Gpr173 Prkci Btg2 Gpam Zfp106 Map3k7 Hmgcs2 Cry1 Gsk3a Stat6 Ceacam2 Vps13c Ppp3ca Atp2a1 Insr Rab10 Foxc2 Gper1 Ednrb Pde3b Ncl Serpina11 Hmga1 Npr2
Hsd11b2 Rela Pck1 Tsc1 Cad Csrp3 Actn2 Ccna2 Abcg2 Crk Chuk Trpv4 Mapk1 Cited1 Pip4k2c Lrp5 Adipor1 Mup1 Appl2 Pid1 Bglap Tgfbr3 Arv1 Cd2ap Sirt6
Camk2a Fbp1 Osbpl8 Mtor Sos2 Hadha Insrr Marcks Srebf1 Igfbp1 Shc1 Stat4 Ghsr Cartpt Ffar3 Bglap3 Jund Gnrh1 Umodl1 Eif4ebp2 Igf1 Reg1 Sesn3 Map1b Phex
Ide Pou4f2 Irf3 Sort1 Grk2 Nppa Srsf3 Eef2k Eif2b2 Abcc2 Sirt1 Socs1 Atp6v1c1 Kank1 Smarcc1 Serpinb9g Agtr1a Stat2 mt-Cytb Nr5a1 Mc4r Cdc6 Ppara Akt1 Lhcgr
Il1b Meak7 Capn1 Rab8a Irs4 Serpina3i Prkdc Atp6v1g1 Srd5a2 Gcgr Lonp1 Ptk2 A1bg F7 Grb10 Myo1c Irs3 Klf3 Shoc2 Prkcg Gclc Ren1 Col1a1 Gpld1 Got1
Hhex Rap1gds1 Sorl1 Gdf15 Sos1 Kbtbd2 Stat5a Cpeb1 Comt Nono Dnai1 Cd101 Tcf12 Ndel1 Grb14 Eprs1 Ucn2 Gnas Otc Cul5 Ceacam1 Stat5b Cul7 Vamp2 Oxt
Obp2a Ptpn1 Gstp1 Rab31 Prlh Prkcz Reg3g Zfp592 Ccdc92 Serpina3g Reg3b Mir423 Gusb Ncoa2 Scnn1a Cdo1 Sgk1 Esrra Sp1 Gm11967 Fos Tyk2 Ccnd3 Rps6kb2 Cyc1
Gh Plcd1 Prkar1a Ptpn11 Eif6 Glp2r Mapk14 Lpin2 Aldob Braf Apoc3 Rps6 Cacna2d3 Gnrhr Ereg Cdk2 Snx5 Zbtb7b Gkap1 Akt3 Ncoa1 Wdtc1 Alpl Vwa2 Eif2b1
Igfbp5 Jmjd8 Hadh Pik3r2 Tat Lep Inppl1 Bcar3 Serpinb9e Anxa5 Pln Crhr1 Tns2 Lrrc25 Acvr1c Sh2b2 Ins2 Col6a1 Irs1 Cyp11b2 Glp1r Aanat Zbed3 Mir494 Ikbkb
Pdpk1 Tnfrsf11a Gpr82 Tnf Prkca Rps6kb1 Prkcq Bglap2 C1qtnf9 Mdm2 Slc24a4 Ptprf Nos1 Tgfb1 Scnn1g Socs2 Bcar1 Fer Phb1 Tbc1d4 Capn10 Ankrd26 Prkaca Btg1 Mapk3
Rpe65 Pip4k2b Slc25a33 Ncoa5 Serpinb9h Raf1 Pld2 Gck Sesn2 Syap1 Areg Adrm1 Fam3a Eif4ebp1 Insig1 Akr1c18 Eif2b4 Pdk4 Atp6v1h Appl1 Pik3r3 Ednra Smad3 Gsk3b Itgb3
Socs3 Mtcl2 Scnn1b Foxo4 Bsg Nr3c2 Lmbrd1 Nr4a3 Srsf6 Prkcd Kcnj8 Rarres2 Cul3 Atp6v0a2 Hsf1 Uso1 Cflar Cfl1 Gpr21 Ptprj Kat2b
